# dibenzo-p-dioxin metabolic process (GO:0018894)

Organism: Mus musculus
Source: miEAA, GO Annotations indirect mature

microRNAs (1):
mmu-miR-320-3p
